ABalaaaal
Caenorhabditis elegans, WormBase anatomy annotations

embryonic cell

Identifier: WBbt:0006725
Parent terms: is a embryonic cell

Genes expressed here (5):
- egl-18 (Putative transcription factor egl-18): WBPaper00004833
- elt-6 (Transcription factor elt-6): WBPaper00040986; WBPaper00004833
- hcp-3 (Histone H3-like centromeric protein hcp-3): uncertain, WBPaper00005281
- hlh-2 (Helix-loop-helix protein hlh-2): WBPaper00002826
- nhr-2 (Nuclear hormone receptor family member nhr-2): uncertain, WBPaper00002779

Genes expressed here: WBPaper00040986 (17):
- dhhc-10 (Palmitoyltransferase)
- C25D7.10 (TPT domain-containing protein)
- ceh-41 (Homeobox domain-containing protein)
- R144.3 (C2H2-type domain-containing protein)
- ref-2 (Zinc finger transcription factor ref-2)
- ceh-21 (Homeobox protein ceh-21)
- fkh-4 (Forkhead box protein fkh-4)
- madf-10 (MADF domain-containing protein)
- dsl-1 (Delta-like protein dsl-1)
- dpl-1 (Transcription factor dpl-1)
- gadr-1 (pseudo)
- egl-27 (Egg-laying defective protein 27;GATA-type domain-containing protein)
- sup-37 (C2H2-type domain-containing protein)
- saeg-2 (Suppressor of activated egl-4 protein 2)
- pbrm-1 (Bromo domain-containing protein;HMG box domain-containing protein)
- F21D5.9 (C2H2-type domain-containing protein)
- lin-26 (Transcription factor lin-26)
